Gene list: PMC7154970 F2
Species: Homo sapiens
Database: Enrichr library PFOCR Pathways 2023
Study: PMC7154970
Set type: genes read from a pathway figure of a published paper
Resource: https://pfocr.wikipathways.org/

Genes (11):
- NCOR2 (nuclear receptor corepressor 2)
- FOXP3 (forkhead box P3)
- IFNG (interferon gamma)
- IL6R (interleukin 6 receptor)
- SMAD2 (SMAD family member 2)
- STAT3 (signal transducer and activator of transcription 3)
- CTLA4 (cytotoxic T-lymphocyte associated protein 4)
- IL10 (interleukin 10)
- STAT1 (signal transducer and activator of transcription 1)
- SMAD3 (SMAD family member 3)
- NFAT5 (nuclear factor of activated T cells 5)
